Organism: Rattus norvegicus
Source: Alliance of Genome Resources disease annotations
Evidence codes: IEA electronic annotation

Associated genes (1):
- Pik3ca (phosphatidylinositol-4,5-bisphosphate 3-kinase, catalytic subunit alpha): implicated via orthology, IEA based on PIK3CA (Hsa)

Disease: cutaneous Paget's disease
A skin carcinoma that is characterized by infiltration of the skin by neoplastic large cells with abundant pale cytoplasm and large nuclei with prominent nucleoli.
Identifier: DOID:3450
Synonyms: cutaneous Paget disease; Extra Mammary Paget's Disease; extramammary Paget's disease; extra mammary Paget disease; extramammary Paget disease; extra-mammary Pagets disease
Parent terms: is a adenocarcinoma; is a skin carcinoma; is a Ductal, Lobular, and Medullary Neoplasms
